Organism: Homo sapiens
Source: miEAA, miRWalk GO mature

microRNAs (7):
- hsa-miR-99a-5p
- hsa-miR-26b-5p
- hsa-miR-21-5p
- hsa-miR-335-5p
- hsa-miR-455-3p
- hsa-miR-339-5p
- hsa-miR-100-5p

microRNA set: GO0003416 endochondral bone growth
